GO term: multivesicular body-lysosome fusion
Species: Sus scrofa
Database: Gene Ontology annotations
Description: The organelle membrane fusion process in which the membrane of a multivesicular body fuses with a lysosome to create a hybrid organelle.
Identifier: GO:0061763
Synonyms: fusion of multivesicular body to lysosome; fusion of MVB to lysosome; MVB-lysosome fusion
Parent terms: is a vesicle fusion; is a lysosomal membrane organization; part of endosome to lysosome transport via multivesicular body sorting pathway
Aspect: biological process
Evidence codes: IEA electronic annotation

Genes annotated directly (1):
- RUFY4 (RUN and FYVE domain containing 4): involved in, IEA
